# abnormal ectomesenchyme morphology

Organism: Mus musculus
Source: Mouse Genome Informatics, Mammalian Phenotype annotations of single-gene genotypes

any structural anomaly in the mesenchymal cells derived from neural crest cells that contribute to development of the hard and soft tissue in the head and neck, including the branchial arches

Genes whose perturbation gives this phenotype (2):
- Arl6 (ADP-ribosylation factor-like 6): Arl6<tm2Vcs>/Arl6<tm2Vcs> PMID:27170093
- Ski (ski proto-oncogene): Ski<tm1Cco>/Ski<tm1Cco> PMID:9284043

Identifier: MP:0006302
Parent terms: is a abnormal head mesenchyme morphology
